Organism: Mus musculus
Source: Gene Ontology annotations
Aspect: cellular component
Evidence codes: IEA electronic annotation; ISO sequence orthology

Genes annotated directly (2):
- Ebi3 (Epstein-Barr virus induced gene 3): part of, IEA; ISO
- Il12a (interleukin 12a): part of, IEA; ISO

GO term: interleukin-35 complex
A protein complex that is composed of an interleukin-12 alpha subunit (p35, product of the IL12A gene) and an EBI3 subunit and is secreted into the extracellular space.
Identifier: GO:0070745
Synonyms: IL-35 complex
Parent terms: is a extracellular protein-containing complex
